Organism: Mus musculus
Source: Gene Ontology annotations
Aspect: biological process
Evidence codes: IMP mutant phenotype

Genes annotated directly (1):
- Trem2 (triggering receptor expressed on myeloid cells 2): involved in, IMP (occurs in bone marrow macrophage) PMID:31902528

GO term: negative regulation of triglyceride storage
Any process that decreases the rate, frequency or extent of sequestering of triglyceride. Triglyceride sequestration is the process of binding or confining any triester of glycerol such that it is separated from other components of a biological system.
Identifier: GO:0010891
Synonyms: negative regulation of sequestering of triacylglycerol; negative regulation of sequestering of triglyceride; negative regulation of triglyceride sequestration
Parent terms: is a negative regulation of lipid storage; is a regulation of triglyceride storage
Regulates: negatively regulates triglyceride storage
